Relations of Homo sapiens EMC1 in MSigDB transcription factor motif sets, through Pathway Commons

EMC1 has its expression controlled by HIF1A; MYC.